# HCC1359

Organism: Homo sapiens
Source: Harmonizome dataset CCLE Cell Line Gene CNV Profiles
Set type: cell line
Association: gene-cell line associations by copy number variation of gene across cell lines
Measurement: copy number variation by microarray

High copy number (265):
KAZN, GRID1-AS1, GRID1, DRC11, GBX2, ACKR3, FDXR, GRIN2C, ASB1, IFT54, TWIST2, MLPH, FLJ43879, MIR2467, LRRFIP1, LOC150935, MIR4269, MGC16025, MIR4786, PRR21, OR6B3, OR6B2, HES6, LOC643387, PER2,
LOC151174, COPS9, OTOS, MIR4441, NDUFA10, MTERF4, PPP1R7, SNED1, LOC200772, AGXT, MAB21L4, RNPEPL1, CAPN10, DUSP28, GPR35, PP14571, MIR149, GPC1, ANKMY1, ESPNL, SCLY, ILKAP, UBE2F, KLHL30, UBE2F-SCLY,
STK25, ANO7, SEPTIN2, HDLBP, FARP2, PRLH, RAB17, LINC01107, COPS8, COL6A3, ATG4B, DTYMK, AGAP1, ASB18, SLC38A12, USH1G, RBM44, MIR4440, RAMP1, PASK, HDAC4, FADS6, AQP12A, AQP12B, THAP4,
PDCD1, RTP5, NEU4, CLCN4, PRB2, HIC2, ING5, TSPAN15, KIF1A, BOK, FRMPD2, LOC728323, C10orf53, OGDHL, D2HGDH, PGBD3, SLC18A3, DRGX, C10orf71, CHAT, ERCC6, GAL3ST2, ATF7IP, LRRC74BNL, THAP7,
LZTR1, THAP7-AS1, AIFM3, CRKL, SNAP29, DUSP26, NAT9, CD300LF, MIR3615, NHERF1, RAB37, RNF122, P2RX6, SLC7A4, PLBD1, GUCY2C, WBP11, H2AJ, H4C16, PALD1, STRAP, PI4KA, HID1, CDR2L, MRPL58,
ATP5PD, OTOP2, OTOP3, KCTD2, MAK16, TTI2, POFUT3, KLRD1, JPT1, NT5C, ARMC7, SLC16A5, NUP85, SUMO2, LRRC74B, P2RX6P, SMCO3, ART4, C12orf60, EPS8, DERA, MIF4GD, GGA3, LOC100287042, MRPS7,
BCRP2, RERG, MGP, PDE6H, ARHGDIB, ERP27, PTPRO, IGSF6, METTL9, MIR3678, SLC25A19, FBXO42, GRB2, TSEN54, CASKIN2, TMEM94, NRG3, LLGL2, MYO15B, CDC42EP4, CPSF4L, MTNAP1, AGAP6, WASHC2A, B4GALNT3,
COG1, SSTR2, VCF1, OTOA, SOX9, ASAH2, HCN2, POLRMT, RNF126, FGF22, BSG, POM121L8P, LINC00511, CCDC77, KDM5A, GZMM, CDC34, BOK-AS1, NINJ2, PRSS57, FSTL3, ASAH2B, YPEL1, C2CD4C, MAPK1,
A1CF, MISP, PALM, SHC2, LINC00673, MIR301B, MIR130B, YDJC, PPIL2, CCDC116, SDF2L1, SLC39A11, MIR605, CRYBB2P1, PLPP2, SDK2, MIER2, CSTF2T, UBE2L3, WNK1, SGMS1, TPGS1, CIMAP1D, MADCAM1, NTM,
IGLL3P, TMEM191B, PI4KAP1, RIMBP3, SLCO1B3, COL13A1, UNC5D, TMEM191C, AIFM2, MACROH2A2, TYSND1, SAR1A, MBL2, NODAL, NEUROG3, FAM241B, LRRC20, EIF4EBP2, MIR548AA2, MIR548D2, PI4KAP2, AEBP2, LRP5L, SCAF4, PPA1,
NPFFR1, PDE3A, LOC100506393, SLCO1C1, MTRNR2L1, FLJ36000, DKK1, PRKG1-AS1, SLCO1B7, TYW1, LOC100129138, PLEKHA5, RNPC3, MTRNR2L5, SPMAP2

Low copy number (530):
LINC-ROR, PDE12, TUBD1, LINC00904, FAM76A, H2BC18, IFTAP, MIR21, PURG, MAP4K4, CTAGE1, FOLH1, CTDP1, RELCH, GRIP1, RFX7, POLR3E, SETBP1, ERN1, SPINK5, TTC41P, CYP19A1, DELEC1, LINC00907, CABYR,
TTC39C, MIR320C2, RBBP8, MIR4741, HRH4, IMPACT, OSBPL1A, ADK, NFIA, MCTP2, CFHR1, VMP1, PSTPIP2, SLC14A1, ANKRD29, NPC1, RMC1, PSMA8, SS18, NTRK3, HAUS1, SYT4, ZNF28, ZNF675, SNX29P2,
ARK2N, NXPE1, HDHD2, MIR4319, EPG5, RIOK3, AQP4, PCAT18, ATP5F1A, ZNF385B, ELOA3P, ELOA3DP, ELOA3BP, ELOA2, SIGLEC15, IER3IP1, SNORD58A, MIR1539, SNORD58C, SNORD58B, RPL17, RPL17-C18orf32, C18orf32, LAMA3, THSD4,
ACAA2, SCARNA17, TAF4B, MIR4743, SLC25A52, B4GALT6, RTTN, MIR302F, DSC2, DSC1, TRAPPC8, RNF125, RNF138, MIR4744, AQP4-AS1, DSC3, ARK2C, ZBTB7C, LOC729950, TTR, LOC100652770, CABLES1, MEP1B, TMTC2, LIPG,
ZNF24, ZNF271P, ZNF396, INO80C, WBP11P1, SMAD7, DSG1, DSG3, KLHL14, MIR3975, MIR187, C18ORF21, LOC153684, LOC100132356, ANXA2R, PAIP1, TTC33, PTGER4, LOC100506548, SNORD72, RPL37, DSG2, CBLN2, PIAS2, DTNA,
MAPRE2, CD226, LOC100505817, CCL28, HMGCS1, TMEM267, NIM1K, C5orf34, GALNT1, MBD1, CXXC1, CFAP53, SMAD2, NOL4, SLC39A6, ELP2, KCTD1, TPGS2, PRKCA, COL5A1, MROH2B, DSG4, SELENOP, ZNF737, LOC648987,
NNT, ST8SIA5, ASXL3, MIR4320, CCDC152, MRPS30, ZBTB35, PRKAA1, CDH2, RIT2, ZNF397, ZSCAN30, SLC35D4, RIMOC1, FBXO4, MC4R, KIAA1328, GHR, SKA1, DYM, NARS1, FECH, BOD1L2, ST8SIA3, MIR122,
MIR3591, KC6, KATNAL2, CARD6, ZNF521, MIR4318, PIK3C3, PMAIP1, CDH20, OXCT1, CHST9, CFHR3, FBXO15, TIMM21, C18orf63, CYB5A, LOC100505549, LOC100505776, TMX3, CNTNAP5, MIR5583-1, MIR5583-2, CCDC178, FGF10, SOCS6,
ZNF532, LMAN1, GRP, RAX, LRRTM4, LOC100131655, CACNA2D4, ZNF407-AS1, CNDP1, CNDP2, LOC400655, PTGR3, TSHZ1, SMIM21, STARD6, C18orf54, LINC00908, PLCXD3, OACYLP, CPLX4, ONECUT2, SGCZ, ZNF236, SNORA37, POLI,
DIPK1C, KLHL9, MYO3B, CCDC102B, DYNAP, RNF152, TXNL1, CELF4, HCN1, MOCOS, GALR1, CCDC68, RAB27B, IFNA6, IFNA13, IFNA2, LOC100505474, SALL3, SEC11C, UPK1A-AS1, ETV2, UPK1A, COX6B1, ZBTB32, ATP4A,
LOC100506469, TMEM147, GAPDHS, HAUS5, RBM42, PROSER3, LIN37, ARHGAP33, PRODH2, HSPB6, PSENEN, IGFLR1, U2AF1L4, ZNF826P, ATP8B1, ZNF516, C6, GPR158, LOC339298, WDR87, LOC644554, LRFN3, POLR2I, WDR62, ALPK2,
HCST, KMT2B, TYROBP, NPHS1, ZNF607, ZFP30, ZNF781, ZNF571-AS1, ZNF571, ZNF540, ZNF573, ZNF569, FFAR2, USF2, HAMP, TBCB, LSR, COX7A1, ZNF565, ZNF146, SBSN, KRTDAP, DMKN, CDYL2, ALKBH6,
CLIP3, THAP8, SDHAF1, APLP1, NFKBID, KIRREL2, ZNF527, ZNF793, ZNF570, LOC100128682, IFNL2, IFNL1, DPF1, ACP7, MBD2, TSPEAR, FAM187B, CAPNS1, ZNF407, TSLIG3C, RASGRP4, GGN, SPRED3, PSMD8, MLLT10P1,
CDH19, PPP1R14A, SPINT2, HPN, FXYD3, ZNF792, LGI4, FXYD7, FXYD1, SCN1B, GRAMD1A, HPN-AS1, RGS6, ZNF875, MIR548AV, SYNE4, MRO, LOC284412, NCCRP1, SYCN, GMFG, LRFN1, IFNL3, MIR5196, CAPN12,
MIR4529, MRPS12, SARS2, FBXO17, USP32P1, FBXO27, LGALS7B, LOC644189, YIF1B, CATSPERG, KCNK6, C19orf33, MIR5011, CTIF, LOXHD1, DSEL, GAREM1, KCTD15, FXYD5, IFNA8, MIR4530, ZFP36, PAK4, C7, PAF1,
MED29, SAMD4B, MIR548I2, TIMM50, PLEKHG2, DLL3, RPS16, SUPT5H, LGALS14, NFATC1, CLC, CD22, PKNOX1, IFNA1, U2AF1, NDUFV3, LGALS4, MAPK4, CCER2, NFKBIB, HNRNPL, SIRT2, RINL, ECH1, EIF3K,
FRG1BP, ATP9B, ZNF30, ESRRG, ZNF850, RPRD1A, EID2B, SELENOV, LGALS17A, EID2, LGALS16, LOC100129935, LGALS13, ZNF383, FFAR1, CBS, ACTN4, LGALS7, MAP4K1, LOC400685, ZNF599, SCGB1B2P, WTIP, SCGB2B2, ZNF181,
ZNF302, SLC7A10, RSPH1, CEBPA-DT, TFF1, CEBPA, CEBPG, LRP3, ZNF567, ZNF790, TFF3, LINC01630, LOC728752, MEX3C, ZNF566, ZNF529, ZNF382, ZNF260, TFF2, TMPRSS3, RIPK4, LINC00111, ZFP82, MX2, PIGN,
PDCD2L, GARRE1, SERPINB2, UBA2, GPI, HMSD, SCGB2B3P, ZNF790-AS1, GPATCH1, RHPN2, FAAP24, ME2, SERPINB12, SERPINB13, SERPINB7, VPS4B, ZBTB21, SERPINB3, ZNF295-AS1, KDSR, UMODL1-AS1, ZCCHC2, ZNF585B, ZNF585A, CRYAA,
RYR1, ZNF420, ZNF546, PSMC4, LINC00479, LOC400654, DYRK1B, MIR924HG, ZNF780A, ZNF780B, NUDT19, TDRD12, SLC7A9, RGS9BP, ZNF345, PDCD5, LEUTX, SERPINB4, ZNF804B, GOLGA6L6, GOLGA8CP, SERTAD3, SERTAD1, MIR641, CHST8,
CDH7, LOC400684, ZNF507, DPY19L3, ZNF461, ZNF829, LINC00112, SERPINB10, MX1, IFNAR2, FBL, LSM14A, LINC01548, SERPINB5, SLC37A1, ANKRD27, SLC66A2, TXNL4A, HSBP1L1, LINC03103, HIPK4, PRX, PLD3, FHOD3, CCNP,
TTC9B, TCF4, LINC01193, TSHZ3, ZNF568
